MP_ABNORMAL_SACRUM_MORPHOLOGY
Mus musculus, MSigDB 2026.2.Mm, Mammalian Phenotype Ontology

any structural anomaly of the segment of the vertebral column that is formed by the fusion of five sacral vertebrae in adult humans and tailless primates

Exact source: MP:0010113

Members (5):
Bmp5 Mir196b Mir196a-2 Mecom Mir196a-1
